Organism: Saccharomyces cerevisiae S288C
Source: Saccharomyces Genome Database phenotype annotations

Genes whose perturbation gives this phenotype (4):
- TPK3 (cAMP-dependent protein kinase catalytic subunit TPK3): null, classical genetics, increased expression of YGP1 mRNA relative to wt in acetic acid treated cells using a lacZ reporter PMID:39065219; null, classical genetics, increased expression of YRO2 mRNA relative to wt in acetic acid treated cells using a lacZ reporter PMID:39065219
- CAR1 (arginase): overexpression, classical genetics, significant 4.43-fold increase in the transcription of SPE1 mRNA in the overexpressor relative to wt PMID:38882181; overexpression, classical genetics, significant increase in the transcription of ARG7 mRNA in the overexpressor relative to wt cells car PMID:38882181; overexpression, classical genetics, significant up-regulation in the mRNA of genes involved in ergosterol biosynthesis including ERG3, E PMID:38882181
- RAS2 (Ras family GTPase RAS2): null, classical genetics, 2.1-fold increase in the levels of YRO2 mRNA relative to wt in acetic acid treated cells using a lac PMID:39065219; null, classical genetics, 2.2-fold increase in the levels of YGP1 mRNA relative to wt in acetic acid treated cells using a lac PMID:39065219; null, classical genetics, significant increase in the levels of TPO2 mRNA relative to wt in acetic acid treated cells using a  PMID:39065219
- TPK1 (cAMP-dependent protein kinase catalytic subunit TPK1): null, classical genetics, increased expression of YGP1 mRNA relative to wt in acetic acid treated cells using a lacZ reporter PMID:39065219; null, classical genetics, increased expression of YRO2 mRNA relative to wt in acetic acid treated cells using a lacZ reporter PMID:39065219

Phenotype: RNA accumulation: increased (acetic acid)
Parent terms: is a RNA accumulation: increased
